Organism: Homo sapiens
Source: Harmonizome dataset TargetScan Predicted Conserved microRNA Targets
Set type: microRNA
Association: target gene-microRNA associations predicted using conserved miRNA seed sequences
Measurement: association by computational motif search

Genes (149):
CCDC186, TFAP2B, ZC3H18, SERTM1, RNF130, TMEM123, ROBO2, DAB2, AR, PTPRR, GLS2, CTBP1, BPNT2, PJA2, FBXL20, CLMP, NF1, EEA1, NEUROG2, NOL3, JMJD7, VSIG10L, BHLHE41, FGF11, MYLK2,
ATP8B2, CHMP7, SLC25A34, SNRPA, FAM53C, GPRC5B, SLC11A2, B3GNT9, PRKAB1, P2RX1, UBTD1, HS3ST3B1, RASSF3, GRHL3, NRBF2, SYNCRIP, ZSWIM6, ZCCHC4, ARSJ, NPLOC4, CABP7, IPO5, WDR44, SLC38A12, IQSEC2,
NKAIN1, SRL, TMEM140, HECTD4, GABBR2, DUSP9, DCUN1D5, ADAMTSL1, GRIN2D, ANKRD52, SMG1, SNN, NFAT5, PEX19, PPFIBP1, FMNL3, KDM7A, ANO1, ST6GALNAC4, PLAGL2, GNE, STAC2, CISD3, EXTL3, TCF4,
ILDR2, SHB, NR3C1, PGAP4, SPTBN1, TBC1D30, OXSR1, LHX1, SLC71A2, MID1IP1, ZEB2, ANK3, VMA21, FOXO4, LMX1B, FOXO3, GRID1, RBMS1, CDC50A, BAHD1, LRRTM2, OAS2, MCRIP2, RAD23B, METTL16,
CLIP2, IHH, TANC2, ADIPOR2, PDLIM7, PTPRU, ANK1, UBE2QL1, KLF13, INO80D, GRIK3, APH1B, CAMTA1, PRIMA1, MNT, ALG9, TTBK1, DEDD2, ATG14, KIAA1549L, MKLN1, SPATA2, CREBRF, TMEM151B, PTGIS,
ZBTB47, DHDDS, RNF222, YAF2, LUZP1, MYLK4, GRIN3A, PRRC2B, TRIM67, NDST1, LAMC1, CAPN6, STX3, GATC, SSR1, CEMIP, MARCHF3, DLG2, CREB5, STX1B, KIF3B, SNTB2, ATF7, FNBP1

Set: hsa-miR-644
microRNA 644a. microRNAs (miRNAs) are short (20-24 nt) non-coding RNAs that are involved in post-transcriptional regulation of gene expression in multicellular organisms by affecting both the stability and translation of mRNAs. miRNAs are transcribed by RNA polymerase II as part of capped and polyadenylated primary transcripts (pri-miRNAs) that can be either protein-coding or non-coding. The primary transcript is cleaved by the Drosha ribonuclease III enzyme to produce an approximately 70-nt stem-loop precursor miRNA (pre-miRNA), which is further cleaved by the cytoplasmic Dicer ribonuclease to generate the mature miRNA and antisense miRNA star (miRNA*) products. The mature miRNA is incorporated into a RNA-induced silencing complex (RISC), which recognizes target mRNAs through imperfect base pairing with the miRNA and most commonly results in translational inhibition or destabilization of the target mRNA. The RefSeq represents the predicted microRNA stem-loop. [provided by RefSeq, Sep 2009] (NCBI Entrez Gene Database, 693229)
Link: http://www.targetscan.org/cgi-bin/targetscan/vert_70/targetscan.cgi?mirg=hsa-miR-644
